# GO0060070 canonical wnt receptor signaling pathway

Organism: Rattus norvegicus
Source: miEAA, miRWalk GO mature

microRNAs (9):
- rno-let-7a-5p
- rno-miR-1-3p
- rno-miR-132-3p
- rno-miR-15a-5p
- rno-miR-16-5p
- rno-miR-18a-5p
- rno-miR-21-5p
- rno-miR-322-5p
- rno-miR-494-3p
